RPL6
Homo sapiens, Enrichr library BioPlex 2017

Set type: proteins that physically interact with the named protein or belong to its complex
Resource: http://bioplex.hms.harvard.edu/

Genes (38):
CLTCL1, CNBP, DAP3, DCAF1, FYTTD1, LARP1, MAGEB10, MOV10, MRPL13, MRPL24, MRPL34, MRPL38, MRPL45, MRPS14, MRPS18A, MRPS18C, MRPS2, MRPS21, MRPS22, MRPS35, MRPS5, MRPS9, MTERF3, NGRN, PTCD1,
PTCD3, RALY, RBM34, RPL26L1, RPL28, RPL37A, RRS1, SART3, SIRT1, SURF6, UPF1, YBX3, ZBTB11
